Organism: Homo sapiens
Source: miEAA, NPInter mature

microRNAs (10):
hsa-miR-1237-3p, hsa-miR-132-3p, hsa-miR-2114-3p, hsa-miR-212-3p, hsa-miR-2861, hsa-miR-362-3p, hsa-miR-4264, hsa-miR-500b-5p, hsa-miR-502-3p, hsa-miR-665

microRNA set: ALDH3B1
